# positive regulation of dendrite morphogenesis

Organism: Macaca mulatta
Source: Gene Ontology annotations
Aspect: biological process
Evidence codes: IBA biological aspect of ancestor; IEA electronic annotation; ISS sequence or structural similarity

Any process that activates or increases the frequency, rate or extent of dendrite morphogenesis.

Genes annotated directly (3):
- OBSL1 (obscurin like cytoskeletal adaptor 1): involved in, IEA; IBA
- SS18L1 (SS18L1 subunit of BAF chromatin remodeling complex): involved in, IBA
- CUX2 (cut like homeobox 2): involved in, IEA; ISS (occurs in cortical layer II; occurs in cortical layer III)

Genes annotated directly: involved in, IEA (6):
CAPRIN2, ANKRD27, RAB21, CUL7, CAPRIN1, FBXW8

Further genes annotated to more specific terms (4):
- DBN1 (drebrin 1)
- GPRASP3 (G protein-coupled receptor associated sorting protein family member 3)
- PAFAH1B1 (platelet activating factor acetylhydrolase 1b regulatory subunit 1)
- RELN (reelin)

Identifier: GO:0050775
Synonyms: up regulation of dendrite morphogenesis; up-regulation of dendrite morphogenesis; upregulation of dendrite morphogenesis
Parent terms: is a positive regulation of cell morphogenesis; is a positive regulation of cell projection organization; is a regulation of dendrite morphogenesis; is a positive regulation of neurogenesis
Regulates: positively regulates dendrite morphogenesis
Child terms with annotated genes: positive regulation of dendritic spine morphogenesis (7)
